heart primordium
Rattus norvegicus, TISSUES (Jensen lab), knowledge channel; confidence from 1 to 5

Identifier: BTO:0001887
Parent terms: is a primordium
Aspect: BrendaTissueOBO

Genes annotated directly (1):
- Mpped2 (metallophosphoesterase domain containing 2): confidence 4, UniProtKB-RC
